PD182849
Homo sapiens, Probes & Drugs

Targets (16):
- GABRA1 (gamma-aminobutyric acid type A receptor subunit alpha1): biochemical pActivity 6.68
- GABRA2 (gamma-aminobutyric acid type A receptor subunit alpha2): biochemical pActivity 6.68
- GABRA3 (gamma-aminobutyric acid type A receptor subunit alpha3): biochemical pActivity 6.68
- GABRA4 (gamma-aminobutyric acid type A receptor subunit alpha4): biochemical pActivity 6.68
- GABRA5 (gamma-aminobutyric acid type A receptor subunit alpha5): biochemical pActivity 6.68
- GABRA6 (gamma-aminobutyric acid type A receptor subunit alpha6): biochemical pActivity 6.68
- GABRB1 (gamma-aminobutyric acid type A receptor subunit beta1): biochemical pActivity 6.68
- GABRB2 (gamma-aminobutyric acid type A receptor subunit beta2): biochemical pActivity 6.68
- GABRB3 (gamma-aminobutyric acid type A receptor subunit beta3): biochemical pActivity 6.68
- GABRD (gamma-aminobutyric acid type A receptor subunit delta): biochemical pActivity 6.68
- GABRE (gamma-aminobutyric acid type A receptor subunit epsilon): biochemical pActivity 6.68
- GABRG1 (gamma-aminobutyric acid type A receptor subunit gamma1): biochemical pActivity 6.68
- GABRG2 (gamma-aminobutyric acid type A receptor subunit gamma2): biochemical pActivity 6.68
- GABRG3 (gamma-aminobutyric acid type A receptor subunit gamma3): biochemical pActivity 6.68
- GABRP (gamma-aminobutyric acid type A receptor subunit pi): biochemical pActivity 6.68
- GABRQ (gamma-aminobutyric acid type A receptor subunit theta): biochemical pActivity 6.68
